Organism: Arabidopsis thaliana
Source: Gene Ontology annotations
Aspect: molecular function
Evidence codes: IEA electronic annotation

Genes annotated directly: enables, IEA (5):
AT1G14210 RNS3 RNS2 RNS1 AT1G14220

GO term: ribonuclease T2 activity
Catalysis of the reaction: a ribonucleotidyl-ribonucleotide-RNA + H2O = a 3'-end 3'-phospho-ribonucleotide-RNA + a 5'-end dephospho-ribonucleoside-RNA + H+. This reaction is a two-stage endonucleolytic cleavage to nucleoside 3'-phosphates and 3'-phosphooligonucleotides with 2',3'-cyclic phosphate intermediates.
Identifier: GO:0033897
Synonyms: acid ribonuclease activity; acid RNase activity; base-non-specific ribonuclease activity; Escherichia coli ribonuclease I' ribonuclease PP2 activity; non-base specific ribonuclease activity; nonbase-specific RNase activity
Parent terms: is a RNA endonuclease activity; is a phosphorus-oxygen lyase activity
